Organism: Sus scrofa
Source: Gene Ontology annotations
Aspect: molecular function
Evidence codes: IBA biological aspect of ancestor; IEA electronic annotation

Genes annotated directly (2):
- HDDC2 (HD domain containing 2): enables, IEA; IBA
- NT5E (5'-nucleotidase ecto): enables, IEA

GO term: 5'-deoxynucleotidase activity
Catalysis of the reaction: a 2'-deoxyribonucleoside 5'-phosphate + H2O = a 2'-deoxyribonucleoside + phosphate.
Identifier: GO:0002953
Parent terms: is a 5'-nucleotidase activity
